Gene set: retinal rod cell development
Species: Homo sapiens
Database: Harmonizome dataset GO Biological Process Annotations 2015
Description: Development of a rod cell, one of the sensory cells in the eye that reacts to the presence of light. Rod cells contain the photopigment rhodopsin or porphyropsin and are responsible for vision in dim light. (Gene Ontology, GO_0046548)
Link: http://amigo.geneontology.org/amigo/term/GO:0046548
Set type: biological process

Genes (8):
- RP1 (RP1 axonemal microtubule associated)
- NRL (neural retina leucine zipper)
- TRPM1 (transient receptor potential cation channel subfamily M member 1)
- BBS4 (Bardet-Biedl syndrome 4)
- NTRK2 (neurotrophic receptor tyrosine kinase 2)
- TOPORS (TOP1 binding arginine/serine rich protein, E3 ubiquitin ligase)
- NAGLU (N-acetyl-alpha-glucosaminidase)
- CCDC66 (coiled-coil domain containing 66)
